# peripheral nervous system neoplasm

Organism: Homo sapiens
Source: Harmonizome dataset DISEASES Curated Gene-Disease Association Evidence Scores
Set type: disease
Association: gene-disease associations by integrating evidence from manual literature curation
Measurement: association by literature curation

A nervous system cancer that is located_in the peripheral nervous system. (Human Disease Ontology, DOID_1192)

Genes (14):
FEV, FUS, EWSR1, LMO1, KIF1B, ETV4, ETV1, ERG, PHOX2B, ERBB2, BARD1, FLI1, ALK, MYCN
